GO term: glycolytic process
Species: Candida tropicalis MYA-3404
Database: Gene Ontology annotations
Description: The chemical reactions and pathways resulting in the breakdown of a carbohydrate into pyruvate, with the concomitant production of a small amount of ATP and the reduction of NAD(P) to NAD(P)H. Glycolysis begins with the metabolism of a carbohydrate to generate products that can enter the pathway and ends with the production of pyruvate. Pyruvate may be converted to acetyl-coenzyme A, ethanol, lactate, or other small molecules.
Identifier: GO:0006096
Parent terms: is a pyruvate metabolic process; is a generation of precursor metabolites and energy; is a carbohydrate catabolic process; is a pyridine nucleotide catabolic process; is a ADP catabolic process; is a ATP metabolic process; is a nicotinamide nucleotide metabolic process; part of aerobic respiration
Aspect: biological process
Evidence codes: IEA electronic annotation

Genes annotated directly: acts upstream of or within, IEA (12):
PGK1, GPM2, CDC19, FBA1, CTRG_04184, PFK2, PGI1, PFK1, ENO1, GLK1, PDA1, GPM1
